GO term: integrin binding
Species: Canis lupus familiaris
Database: Gene Ontology annotations
Description: Binding to an integrin.
Identifier: GO:0005178
Parent terms: is a signaling receptor binding; is a protein-containing complex binding; is a cell adhesion molecule binding
Child terms with annotated genes: integrin binding involved in cell-matrix adhesion (5)
Aspect: molecular function
Evidence codes: IBA biological aspect of ancestor; IDA direct assay; IEA electronic annotation; ISS sequence or structural similarity

Genes annotated directly (2):
- NF2 (NF2, moesin-ezrin-radixin like (MERLIN) tumor suppressor): enables, IBA
- SFRP2 (secreted frizzled related protein 2): enables, IDA PMID:14709558

Genes annotated directly: enables, IEA (70):
- TNN (tenascin N)
- PLPP3 (phospholipid phosphatase 3)
- ITGA7 (integrin subunit alpha 7)
- FBN1 (fibrillin 1)
- MFGE8 (milk fat globule EGF and factor V/VIII domain containing)
- ITGA6 (integrin subunit alpha 6)
- ICAM3 (intercellular adhesion molecule 3)
- P4HB (prolyl 4-hydroxylase subunit beta)
- ITGAE (integrin subunit alpha E)
- JAML (junction adhesion molecule like)
- ITGAL (integrin subunit alpha L)
- FBLN1 (fibulin 1)
- ITGA5 (integrin subunit alpha 5)
- S1PR2 (sphingosine-1-phosphate receptor 2)
- COL4A3 (collagen type IV alpha 3 chain)
- ITGAV (integrin subunit alpha V)
- SYK (spleen associated tyrosine kinase)
- IBSP (integrin binding sialoprotein)
- FRMD5 (FERM domain containing 5)
- ICAM2 (intercellular adhesion molecule 2)
- ICAM4 (intercellular adhesion molecule 4)
- CXCL12 (C-X-C motif chemokine ligand 12)
- LOC480476 (intercellular adhesion molecule 5)
- A0A8I3NMX1
- NISCH (nischarin)
- VCAM1 (vascular cell adhesion molecule 1)
- HMGB1 (high mobility group box 1)
- LAMB2 (laminin subunit beta 2)
- SVEP1 (sushi, von Willebrand factor type A, EGF and pentraxin domain containing 1)
- THBS4 (thrombospondin 4)
- ITGA1 (integrin subunit alpha 1)
- CDH26 (cadherin 26)
- CD40LG (CD40 ligand)
- ITGA10 (integrin subunit alpha 10)
- ITGA11 (integrin subunit alpha 11)
- COL16A1 (collagen type XVI alpha 1 chain)
- THBS1 (thrombospondin 1)
- CCN2 (cellular communication network factor 2)
- NPNT (nephronectin)
- ITGA2B (integrin subunit alpha 2b)
- PTPRZ1 (protein tyrosine phosphatase receptor type Z1)
- ITGA3 (integrin subunit alpha 3)
- CALR (calreticulin)
- LAMB1 (laminin subunit beta 1)
- CD9 (CD9 molecule)
- ITGAM (integrin subunit alpha M)
- ADAM9 (ADAM metallopeptidase domain 9)
- ITGA8 (integrin subunit alpha 8)
- LGALS8 (galectin 8)
- ITGAD (integrin subunit alpha D)
- ANGPTL3 (angiopoietin like 3)
- ITGB4 (integrin subunit beta 4)
- CXADR (CXADR Ig-like cell adhesion molecule)
- ITGA2 (integrin subunit alpha 2)
- SLC6A4 (solute carrier family 6 member 4)
- S1PR3 (sphingosine-1-phosphate receptor 3)
- COL3A1 (collagen type III alpha 1 chain)
- ICAM5 (intercellular adhesion molecule 5)
- ILK (integrin linked kinase)
- THY1 (Thy-1 cell surface antigen)
- ISG15 (ISG15 ubiquitin like modifier)
- ITGA9 (integrin subunit alpha 9)
- COMP (cartilage oligomeric matrix protein)
- CCN3 (cellular communication network factor 3)
- ICAM1 (intercellular adhesion molecule 1)
- CD151 (CD151 molecule)
- TSPAN4 (tetraspanin 4)
- FAP (fibroblast activation protein alpha)
- ITGB2 (integrin subunit beta 2)
- ITGA4 (integrin subunit alpha 4)

Genes annotated directly: enables, IBA; IEA (23):
TLN1, FERMT1, ITGB6, CCN1, ITGB5, VTN, CCN4, ITGB3, ITGB1, ITGB8, CCN5, ITGB7, FERMT3, FN1, FERMT2, ITGB1BP1, TLN2, SEMA7A, ESM1, CCN6, ITGBL1, ADAM15, JAM3

Genes annotated directly: enables, IEA; ISS (4):
- FGF1 (fibroblast growth factor 1)
- VWF (von Willebrand factor)
- IL1B (interleukin 1 beta)
- MYH9 (myosin heavy chain 9)

Further genes annotated to more specific terms (2):
- EMILIN1 (elastin microfibril interfacer 1)
- MADCAM1 (mucosal vascular addressin cell adhesion molecule 1)
